# C1GALT1

Organism: Homo sapiens
Source: miEAA, NPInter mature

microRNAs (85):
hsa-miR-4328, hsa-miR-124-3p, hsa-miR-429, hsa-miR-199b-3p, hsa-miR-301a-3p, hsa-miR-130a-3p, hsa-miR-181b-5p, hsa-miR-106a-3p, hsa-miR-20b-3p, hsa-miR-590-3p, hsa-miR-302d-3p, hsa-miR-30d-3p, hsa-miR-320b, hsa-miR-1206, hsa-miR-4262, hsa-miR-3145-3p, hsa-miR-100-3p, hsa-miR-223-3p, hsa-miR-4267, hsa-miR-130b-3p, hsa-miR-545-3p, hsa-miR-641, hsa-miR-9-3p, hsa-miR-148a-3p, hsa-miR-93-3p,
hsa-miR-616-3p, hsa-miR-506-3p, hsa-miR-570-3p, hsa-miR-181d-5p, hsa-miR-4280, hsa-miR-30e-3p, hsa-miR-320a-3p, hsa-miR-34b-3p, hsa-miR-148b-3p, hsa-miR-320c, hsa-miR-449c-3p, hsa-miR-181a-3p, hsa-miR-548o-3p, hsa-miR-23a-3p, hsa-miR-152-3p, hsa-miR-329-3p, hsa-miR-613, hsa-miR-1298-5p, hsa-miR-940, hsa-miR-488-3p, hsa-miR-664a-3p, hsa-miR-27b-3p, hsa-miR-4305, hsa-miR-4282, hsa-miR-433-3p,
hsa-miR-603, hsa-miR-1323, hsa-miR-1-3p, hsa-miR-330-3p, hsa-miR-1278, hsa-miR-4429, hsa-miR-27a-3p, hsa-miR-143-3p, hsa-miR-556-3p, hsa-miR-656-3p, hsa-miR-302b-3p, hsa-miR-30a-3p, hsa-miR-199a-3p, hsa-miR-4264, hsa-miR-362-3p, hsa-miR-579-3p, hsa-miR-519d-3p, hsa-miR-326, hsa-miR-1827, hsa-miR-23b-3p, hsa-miR-454-3p, hsa-miR-138-2-3p, hsa-miR-301b-3p, hsa-miR-628-3p, hsa-miR-302c-3p,
hsa-miR-106b-3p, hsa-miR-526b-3p, hsa-miR-1183, hsa-miR-320d, hsa-miR-181c-3p, hsa-miR-513a-3p, hsa-miR-373-3p, hsa-miR-4276, hsa-miR-206, hsa-miR-548q
